Organism: Homo sapiens
Source: KEA3, GTEx.coexp library
Content: genes co-expressed with the kinase across GTEx samples

Co-expressed genes (300):
ABCA7 ABHD16A ACIN1 AFG3L1P AGAP6 AKAP17A AKAP8L ANAPC2 AP3D1 APBB3 ARAP1 ARF1 ARFGAP1 ARFIP2 ARHGAP8 ARHGEF11 ARHGEF18 ARRDC1 ARSA ASXL1 ATAD3B ATG4B ATP13A1 ATXN2L AUP1
BAHD1 BAZ2A BRAT1 BRD2 BRPF1 CAPN15 CC2D1B CCAR2 CCDC159 CCDC57 CCNL2 CD2BP2 CDK10 CDK11A CDK3 CDK5RAP3 CFAP119 CHFR CHKB CIB1 CLASRP CLCN7 CLK2 CLK3 CNOT3
COQ8B CPNE1 CPSF1 CPSF7 CRAMP1 CRTC2 CSNK1G2 CTC1 DAXX DDX23 DDX27 DDX39B DDX5 DDX56 DHX16 DIDO1 DUS1L DUS3L DXO E2F4 E4F1 EDC4 EFHD2 EHMT1 ELL
EME2 ENTPD4 EWSR1 FAM193B FBRSL1 FCSK FHIP1B FHIP2B GAA GAK GALNS GBA2 GGA2 GGA3 GIGYF1 GMEB2 GOLGA2P5 GORASP1 GPR108 GRAMD1A GSDMD GTPBP2 HCFC1 HEXD HGS
HNRNPA2B1 HNRNPH1 IKBKB IL4R ILF3 INO80E INPPL1 INTS15 IRF3 IST1 KATNIP KDM2A KDM4B KDM6B KHNYN KMT2D KRI1 LEMD2 LENG8 LMBR1L LRCH4 LUC7L MAEA MAML1 MAN2C1
MBD6 MC1R MED12 MED15 MED16 MED25 METTL25B MLXIP MOGS MOV10 MSL1 MTMR3 MVP MZF1 NAA40 NADSYN1 NAT9 NCOA5 NDOR1 NDST2 NELFCD NFATC2IP NOL4L NSUN5P1 NSUN7
NXF1 OGFOD2 OGFR PABPN1 PARP10 PARP6 PARP8 PBX2 PCNX3 PGAP6 PHF1 PHF12 PHYKPL PI4KB PIGG PIGQ PILRB PNKP PNN PNPLA6 POFUT2 PPIL2 PPP1R10 PPP1R35 PPP6R2
PPP6R3 PRKAB1 PROSER3 PRPF3 PRPF8 PRR14 PSMA3-AS1 PTPN23 RAB27A RAD9A RAVER1 RBCK1 RBM23 RBM39 RBM4 RBM5 RBM6 RFX1 RGL2 RHOT2 RING1 RNF31 RNF40 RNF44 RTEL1
RXRB SAFB2 SAP25 SBNO2 SEC16A SEC24C SECISBP2 SETD1A SF1 SF3B1 SGSH SGSM3 SH2B1 SH3BP5-AS1 SKIC2 SLC25A35 SLC35H1 SLC37A1 SLC9A8 SMARCD1 SPPL2B SRA1 SRC SRCAP SRRM2
SRRT SRSF4 SRSF5 SRSF6 STAG3L5P STARD3 STAT5B STK11IP STK36 STX3 SUPT20H SUPT6H SUSD6 SZT2 TAF1C TAPBP TCF25 TCIRG1 TEPSIN TMEM234 TMEM259 TMUB2 TNIP2 TOE1 TOP3B
TOR2A TRABD TRAPPC14 TRIM27 TRIM39 TRMT2A TRPC4AP TSC2 TSSK3 TUBGCP2 TUBGCP6 TXLNA TYK2 U2AF1 U2AF1L4 U2AF2 UBA1 UBXN11 UPF1 USF1 USP20 UVSSA VPS16 VPS28 VPS37B
WDR6 WDR73 WDR90 WRAP73 XAB2 YJU2B ZBTB17 ZBTB48 ZC3H18 ZFYVE27 ZNF263 ZNF266 ZNF276 ZNF316 ZNF335 ZNF384 ZNF513 ZNF687 ZNF707 ZNF746 ZNF76 ZNF783 ZSCAN9 ZSWIM8 ZZEF1

Kinase: CSNK1D (casein kinase 1 delta)
